Gene list: regulation of cellular carbohydrate metabolic process
Species: Homo sapiens
Database: Harmonizome dataset GO Biological Process Annotations 2015
Description: Any process that modulates the rate, extent or frequency of the chemical reactions and pathways involving carbohydrates, any of a group of organic compounds based of the general formula Cx(H2O)y, as carried out by individual cells. (Gene Ontology, GO_0010675)
Link: http://amigo.geneontology.org/amigo/term/GO:0010675
Set type: biological process

Genes (134):
- ACER2 (alkaline ceramidase 2)
- ADCYAP1R1 (ADCYAP receptor type I)
- ADIPOQ (adiponectin, C1Q and collagen domain containing)
- ADRA1B (adrenoceptor alpha 1B)
- AKT1 (AKT serine/threonine kinase 1)
- AKT2 (AKT serine/threonine kinase 2)
- ARFGEF1 (ARF guanine nucleotide exchange factor 1)
- ARNT (aryl hydrocarbon receptor nuclear translocator)
- ARPP19 (cAMP regulated phosphoprotein 19)
- BAD (BCL2 associated agonist of cell death)
- C1QTNF1 (C1q and TNF related 1)
- C1QTNF12 (C1q and TNF related 12)
- C1QTNF2 (C1q and TNF related 2)
- C1QTNF3 (C1q and TNF related 3)
- CHP1 (calcineurin like EF-hand protein 1)
- CLK2 (CDC like kinase 2)
- COX11 (cytochrome c oxidase copper chaperone COX11)
- DDIT4 (DNA damage inducible transcript 4)
- DUSP12 (dual specificity phosphatase 12)
- DYRK2 (dual specificity tyrosine phosphorylation regulated kinase 2)
- ECD (ecdysoneless cell cycle regulator)
- ENPP1 (ectonucleotide pyrophosphatase/phosphodiesterase 1)
- ENTPD5 (ectonucleoside triphosphate diphosphohydrolase 5)
- EPM2AIP1 (EPM2A interacting protein 1)
- FBP1 (fructose-bisphosphatase 1)
- FGL1 (fibrinogen like 1)
- FKTN (fukutin)
- FOXA2 (forkhead box A2)
- FOXO1 (forkhead box O1)
- GAPDHS (glyceraldehyde-3-phosphate dehydrogenase, spermatogenic)
- GCG (glucagon)
- GCGR (glucagon receptor)
- GCK (glucokinase)
- GCKR (glucokinase regulator)
- GFPT1 (glutamine--fructose-6-phosphate transaminase 1)
- GNMT (glycine N-methyltransferase)
- GPD1 (glycerol-3-phosphate dehydrogenase 1)
- GPER1 (G protein-coupled estrogen receptor 1)
- GPLD1 (glycosylphosphatidylinositol specific phospholipase D1)
- GRB10 (growth factor receptor bound protein 10)
- GSK3A (glycogen synthase kinase 3 alpha)
- GSK3B (glycogen synthase kinase 3 beta)
- HDAC4 (histone deacetylase 4)
- HIF1A (hypoxia inducible factor 1 subunit alpha)
- HRH1 (histamine receptor H1)
- HTR2A (5-hydroxytryptamine receptor 2A)
- IER3 (immediate early response 3)
- IGF1 (insulin like growth factor 1)
- IGF2 (insulin like growth factor 2)
- IGFBP3 (insulin like growth factor binding protein 3)
- IGFBP4 (insulin like growth factor binding protein 4)
- IGFBP5 (insulin like growth factor binding protein 5)
- IL6 (interleukin 6)
- INPP5K (inositol polyphosphate-5-phosphatase K)
- INS (insulin)
- INSR (insulin receptor)
- IRS1 (insulin receptor substrate 1)
- IRS2 (insulin receptor substrate 2)
- KAT2A (lysine acetyltransferase 2A)
- KAT2B (lysine acetyltransferase 2B)
- KHK (ketohexokinase)
- LCMT1 (leucine carboxyl methyltransferase 1)
- LEP (leptin)
- LEPR (leptin receptor)
- LHCGR (luteinizing hormone/choriogonadotropin receptor)
- MAS1 (MAS1 proto-oncogene, G protein-coupled receptor)
- MIDN (midnolin)
- MLXIPL (MLX interacting protein like)
- MLYCD (malonyl-CoA decarboxylase)
- MT3 (metallothionein 3)
- MTCL2 (microtubule crosslinking factor 2)
- MTOR (mechanistic target of rapamycin kinase)
- NCOA2 (nuclear receptor coactivator 2)
- NCOR1 (nuclear receptor corepressor 1)
- NR1D1 (nuclear receptor subfamily 1 group D member 1)
- NR3C1 (nuclear receptor subfamily 3 group C member 1)
- OGA (O-GlcNAcase)
- OGT (O-linked N-acetylglucosamine (GlcNAc) transferase)
- P2RX7 (purinergic receptor P2X 7)
- P2RY1 (purinergic receptor P2Y1)
- PASK (PAS domain containing serine/threonine kinase)
- PDK1 (pyruvate dehydrogenase kinase 1)
- PDK2 (pyruvate dehydrogenase kinase 2)
- PDK3 (pyruvate dehydrogenase kinase 3)
- PDK4 (pyruvate dehydrogenase kinase 4)
- PFKFB1 (6-phosphofructo-2-kinase/fructose-2,6-biphosphatase 1)
- PFKFB2 (6-phosphofructo-2-kinase/fructose-2,6-biphosphatase 2)
- PGAM1 (phosphoglycerate mutase 1)
- PHKG2 (phosphorylase kinase catalytic subunit gamma 2)
- PHLDA2 (pleckstrin homology like domain family A member 2)
- PLEK (pleckstrin)
- PMAIP1 (phorbol-12-myristate-13-acetate-induced protein 1)
- POMC (proopiomelanocortin)
- POU1F1 (POU class 1 homeobox 1)
- PPARA (peroxisome proliferator activated receptor alpha)
- PPARGC1A (PPARG coactivator 1 alpha)
- PPP1CA (protein phosphatase 1 catalytic subunit alpha)
- PPP1CB (protein phosphatase 1 catalytic subunit beta)
- PPP1R3B (protein phosphatase 1 regulatory subunit 3B)
- PPP1R3D (protein phosphatase 1 regulatory subunit 3D)
- PPP1R3F (protein phosphatase 1 regulatory subunit 3F)
- PPP1R3G (protein phosphatase 1 regulatory subunit 3G)
- PPP4R3A (protein phosphatase 4 regulatory subunit 3A)
- PPP4R3B (protein phosphatase 4 regulatory subunit 3B)
- PRKAA1 (protein kinase AMP-activated catalytic subunit alpha 1)
- PRKAA2 (protein kinase AMP-activated catalytic subunit alpha 2)
- PRKAG1 (protein kinase AMP-activated non-catalytic subunit gamma 1)
- PRKAG2 (protein kinase AMP-activated non-catalytic subunit gamma 2)
- PRKCE (protein kinase C epsilon)
- PRKN (parkin RBR E3 ubiquitin protein ligase)
- PTH (parathyroid hormone)
- PTH1R (parathyroid hormone 1 receptor)
- PTK2B (protein tyrosine kinase 2 beta)
- PTPN2 (protein tyrosine phosphatase non-receptor type 2)
- RAMP1 (receptor activity modifying protein 1)
- RANBP2 (RAN binding protein 2)
- RORA (RAR related orphan receptor A)
- RORC (RAR related orphan receptor C)
- SDHAF3 (succinate dehydrogenase complex assembly factor 3)
- SELENOS (selenoprotein S)
- SERPINA12 (serpin family A member 12)
- SESN2 (sestrin 2)
- SIRT1 (sirtuin 1)
- SLC35B4 (solute carrier family 35 member B4)
- SLC51B (SLC51 subunit beta)
- SNCA (synuclein alpha)
- SORBS1 (sorbin and SH3 domain containing 1)
- SRC (SRC proto-oncogene, non-receptor tyrosine kinase)
- STAT3 (signal transducer and activator of transcription 3)
- STK11 (serine/threonine kinase 11)
- TCF7L2 (transcription factor 7 like 2)
- TINF2 (TERF1 interacting nuclear factor 2)
- TMEM59 (transmembrane protein 59)
- WDR5 (WD repeat domain 5)
